Organism: Xenopus tropicalis
Source: Gene Ontology annotations
Aspect: biological process
Evidence codes: IBA biological aspect of ancestor

Genes annotated directly (1):
- itm2b (integral membrane protein 2B): involved in, IBA

GO term: negative regulation of amyloid precursor protein biosynthetic process
Any process that stops, prevents, or reduces the frequency, rate or extent of the chemical reactions and pathways resulting in the formation of amyloid precursor protein (APP), the precursor of amyloid-beta.
Identifier: GO:0042985
Synonyms: down regulation of amyloid precursor protein biosynthetic process; down-regulation of amyloid precursor protein biosynthetic process; downregulation of amyloid precursor protein biosynthetic process; negative regulation of amyloid precursor protein anabolism; negative regulation of amyloid precursor protein biosynthesis; negative regulation of amyloid precursor protein formation
Parent terms: is a negative regulation of glycoprotein biosynthetic process; is a regulation of amyloid precursor protein biosynthetic process
Regulates: negatively regulates amyloid precursor protein biosynthetic process
